Organism: Homo sapiens
Source: Harmonizome dataset TISSUES Text-mining Tissue Protein Expression Evidence Scores
Set type: tissue
Association: protein-tissue associations from automated text-mining of biomedical literature
Measurement: association by text-mining

Genes (180):
TH NGF NPY DBH TAC1 VIP ACHE CHRNA4 CALCA GAL CHAT NPS KCNQ2 PNMT BCHE STMN2 PCDHA7 ADCYAP1 KCNQ3 AANAT SCGN TTLL7 SST ATP6V1F VAPA
SYP GLTP GRM2 PDYN MARCHF7 UNC13A KNG1 KCNK4 ARTN PLPP6 SLC18A3 CNTF GDNF NTF3 DDC TACR1 CNRIP1 SLC6A2 CACNA1B NGFR ATF3 MOB4 STRN4 GRM4 GNB5
HOMER2 SUCLG2 RIMS1 MRGPRX1 KCNB2 PENK GAP43 P2RX2 GNAQ NRTN PCGF1 NAALADL1 SCAMP2 GRM1 SYBU HTR3A MBOAT7 CNR1 CAMK2N2 P2RX3 CALM3 TUBA1A CALM2 CALM1 SCG2
SLC30A7 KCNK10 DAG1 HOMER1 SV2A DECR1 SNPH PPY CALB2 DLGAP1 GNAT1 RESP18 SYT1 AKAP7 FOS CALB1 KIFAP3 GDF5 SV2C GNAT2 KCNK2 EHMT1 UBQLN1 ELP1 BDNF
GCG RPIA MYO1B CCK KCNJ5 SYN1 TEN1 PSD GABBR1 MAP2 TRIM15 TRIM10 JUN GNAZ INSRR GRM7 IL1RAP TRIM26 STRN ADCY2 GRM5 PAM TTL BNIP2 BSN
HTR5A DMD SNAPIN GNAS SV2B GRM6 AGPS CBS KCNK18 ASMT RET KIF1A NCK1 NTS SERPINA4 MAOA HBG2 SLC7A4 SHANK2 ADRA1B PTGDS MYO5A MYLK SCN9A MAOB
SYT7 SLC30A3 IFT122 PGRMC2 VIPR2 GNA15 COMT GNA11 GGN CADM1 TRIM47 NTF4 SPON1 CAV2 MAPK8 ART3 TRPM8 ANKRD1 NAPA CARTPT ITPR3 BORA SHANK3 NCBP1 EDA
TRPC7 MYCN SYT2 KCNQ5 VEZF1

Set: superior cervical ganglion
The uppermost ganglion on the sympathetic trunk, lying behind the internal carotid artery and in front of the second and third cervical vertebrae; it gives rise to postganglionic fibers to the heart via cervical cardiac nerves, to the pharyngeal plexus and thence to the larynx and pharynx, and to the head via the external and internal carotid plexuses. (BRENDA Tissue and Enzyme Source Ontology, BTO_0001325)
